Disease: developmental and epileptic encephalopathy 71
Species: Drosophila melanogaster
Database: Alliance of Genome Resources disease annotations
Description: A developmental and epileptic encephalopathy characterized by early neonatal refractory seizures, respiratory failure, structural brain abnormalities and cerebral edema, with death within weeks after birth that has material basis in homozygous or compound heterozygous mutation in GLS on chromosome 2q32.2.
Identifier: DOID:0112207
Synonyms: DEE71; early infantile epileptic encephalopathy 71; EIEE71; glutaminase deficiency with neonatal epileptic encephalopathy
Parent terms: is a early infantile epileptic encephalopathy; is a autosomal recessive disease; is a developmental and epileptic encephalopathy; is a neonatal respiratory failure
Evidence codes: IEA electronic annotation

Associated genes (1):
- GLS (Glutaminase): implicated, CEA (Mi{Trojan-GAL4.0}Gls<MI09647-TG4.0>) PMID:38416643 | implicated via orthology, IEA based on GLS (Hsa)
